Leber congenital amaurosis 5
Drosophila melanogaster, Alliance of Genome Resources disease annotations

A Leber congenital amaurosis that is characterized by severe visual dysfunction, nystagmus, the oculodigital sign, and a normal fundus with onset in infancy and has material basis in mutation in the LCA5 gene on chromosome 6q14.1.

Identifier: DOID:0110215
Synonyms: LCA5; LCA5-related condition; LCA5-related disorders; LCA5-related retinopathy; Leber congenital amaurosis, type 5
Parent terms: is a autosomal recessive disease; is a Leber congenital amaurosis
Evidence codes: IEA electronic annotation

Associated genes (1):
- CG6652 (uncharacterized protein): implicated via orthology, IEA based on LCA5 (Hsa), Lca5 (Mmu)
